GO term: histone H3R26 arginine deiminase activity
Species: Canis lupus familiaris
Database: Gene Ontology annotations
Description: Catalysis of the reaction: H2O + histone H3 L-arginyl (position 26)= histone H3 L-citrullyl (position 26) + NH4+, resulting in histone H3 citrullination at position 26.
Identifier: GO:0140798
Synonyms: H3-R26 citrullination; histone H3-R26 arginine deiminase activity; histone-arginine deiminase activity (H3-R26 specific)
Parent terms: is a histone H3 arginine deiminase activity
Aspect: molecular function
Evidence codes: IEA electronic annotation

Genes annotated directly (1):
- PADI2 (peptidyl arginine deiminase 2): enables, IEA
